Organism: Homo sapiens
Source: Harmonizome dataset CCLE Cell Line Gene Expression Profiles
Set type: cell line
Association: gene-cell line associations by differential expression of gene across cell lines
Measurement: gene expression by microarray

High expression (206):
PTGIS, TPPP3, TPPP, MAGEA11, TNFAIP1, CA5B, GFM2, TMED7, H19, NUDT19, C16orf54, CACNG6, THBS3, GDA, PDLIM3, MAMDC2, MED21, INTS13, PPP4R3C, CRYGC, LMNTD1, ANGPTL2, RASSF8, CCDC91, ERGIC2,
IFT20, IPO8, PNLDC1, FGFR1OP2, WNT1, ZNF507, TOGARAM2, WDR88, ATG12, DPM1, CEBPG, LINC00525, FUBP3, AQP1, NCOA7, PALMD, DDX53, COX6B1, ALKBH6, SAMD15, CRIP1, CHRM5, CSN3, RRAD, NDUFA12,
ETFRF1, LYNX1, MYOM3, NXF5, ALPP, JPH3, PCSK5, ENPP6, SDHAF1, CAPNS1, CCN3, SF3B6, PDCD2L, LOC100506272, KL, RIPK4, CRIP2, KCTD15, ITPR2, SOCS6, CSE1L, TOR1B, DPM2, FOXL2, KRAS,
FLOT2, BTF3P11, SARM1, R3HDM2, PIERCE1, MUC12, FOXR2, UBXN10, TNNT3, ZNF474, LOC253044, MYADM, TCEA2, CALHM3, EZHIP, FDCSP, SNX21, POLDIP2, CHMP5, MOCS3, SDF2, IGHE, PTGDS, AGO1, ZNF707,
ZNF146, CLIC3, SMPDL3A, CYSRT1, CD38, TCP11L2, SCN1B, LRFN3, UBA2, MMD, UNC119, SUPT6H, PPT2, PSENEN, UBXN2A, MIR99AHG, CCDC71L, ZNF302, DDX11, RPGR, IGFBP1, KIF26A, LAMB4, SHE, XCL1,
ABCA1, UBE3C, RARRES1, U2AF1L4, TBCB, LUM, FAM174A, BRD3OS, MAP7D2, MED10, TMEM185A, SERP2, WDR41, RETREG1, PDCD5, STAU1, LTN1, CASP12, TRIP13, NFS1, ZNF565, MICOS10, BCAT1, KLF14, GRIN2A,
STAT3, PFDN4, KCNJ12, TPRG1L, DNAJC28, SLITRK1, KRTAP4-11, CLEC3B, SLC1A3, SUN1, URI1, ADAMTS15, VMA12, ZNF30, DNAI7, PDE8B, COMMD5, POLR2I, ASTN1, TXNRD2, EPYC, RHPN2, KDM1A, LIN37, OSGIN2,
ZC2HC1B, ATXN1, USF2, WDR83OS, STEAP4, GPATCH1, THAP5, DIO2, KRT10, AHNAK2, PLA2R1, TAGLN2, FAM169BP, TBC1D9, GARRE1, FLJ35816, FBXO2, NADK2, SCRIB, PRKAA1, HCCS, RNF20, PRKAG1, HTR2C, CHRNA9,
FSTL4, SLC25A46, SPATA2, CD14, EIF4G3, FBLN2

Low expression (248):
MTMR4, MSS51, ARAP1, LIMK2, POLR3A, JOSD1, S100G, RORC, CCDC32, SFXN4, DNAJC27, PPP1R12C, DKK2, VN1R1, CALM3, SRP68, CDPF1, KLHL32, CT62, LINC01561, TRBV10-2, ELN, BBS4, EIF2B4, VPS4A,
GPR35, PRDX3, CCDC121, ACSM1, LHFPL4, TMEM179B, ZNF500, ZNF585B, MED16, SLC7A3, CA10, RNF208, NT5DC4, HEXD, KCNMB1, MESD, MRPL58, PREB, MMP8, POM121L9P, TPH1, PM20D1, GRAMD2A, TLNRD1, OR3A1,
TAL2, ODAD3, TNFSF14, PLEKHJ1, PKD1, LINC01588, CCR7, COIL, XG, SUCO, ANKRD30BL, LOC100131347, NXPH3, PEX39, CRYGS, TRPM7, CFHR2, TIMM44, LRFN2, STN1, HDDC3, NKD1, PRMT7, CIC, KCTD2,
CSK, CYTH1, DTD2, PRPSAP1, ARHGAP19-SLIT1, ZNF263, SH3GL3, FBXW4P1, CNGB3, NEU1, KCNB2, USP35, PTGER1, KIRREL3-AS3, ENTPD6, JMJD6, CLDN6, CNNM2, CIAO3, LOC100506371, HELZ, HHLA1, PPY2P, NLRC3, HPS4,
KCNE5, SNAPC5, THUMPD2, PPIF, VPS18, ZNF140, TM7SF2, BRD2, SSR3, DHFR2, A2M, ITPKC, HGS, ARID5A, CD226, CDKL5, ACTN3, PGBD4, KCTD16, FAM221B, DTX1, POPDC1-AS1, SMG9, C12orf60, RPS19BP1,
ZNHIT6, GFAP, DNAH17, ZMAT5, C22orf39, TEX47, LYPD4, DCANP1, PRR19, NEFM, RSPRY1, RANBP3, LDB1, SF3A2, COG4, UBE2O, RHD, MRNIP, CHD9, ATN1, FBXL15, LOC100505878, CCNP, GFOD2, CRYBB3,
METTL23, USP36, SLC28A3, TEPSIN, ESS2, MTMR3, GOLT1A, DPEP1, VARS2, RXFP3, EPHA1, PSMA3-AS1, GOSR1, TRAJ41, SFTPD, COX7A2L, CFTR, ADAMTS16, SNHG9, LRIT1, ZNF544, ADHFE1, MYPOP, HCAR1, GK,
GEMIN8, MMP19, ZMYND10, BPIFA3, ZNF865, CD5, ZNF579, TMEM121B, DRP2, TBX6, TMEM94, PTPN9, FURIN, LEMD2, NSRP1, BAALC-AS2, MCEE, POF1B, DRD3, FITM1, TOP3B, IGDCC3, GLYR1, TF, RSAD1,
PPP3R2, GPN1, DLK1, BABAM2, SGCD, SLC5A6, CTU2, CFAP299, UTY, TAF1C, CYTH2, AMZ2P1, GBF1, SIGLEC10, DOT1L, ANAPC11, UQCR10, DUSP21, CFDP1, PHF21B, SPRY3, DEPDC5, BAIAP2L2, E4F1, KRT84,
DUS1L, SULT2B1, POU6F1, PCDH10, DUSP18, PLA2G6, ISCA2, REG1B, CEACAM3, IDH2, ARHGAP19, WDR24, ELANE, CACNG3, DCXR, FANCD2OS, TMPRSS12, NDST2, DEMA1, SFXN2, LOC100505664, MLST8, TLK2

Gene set: MKN1
A immortal human stomach-derived cell line cell that has the characteristics: Potentially differentiatable to both direction of adenomatous and squamous epithelial cells. (Cell Line Ontology, CLO_0050804)
